Organism: Homo sapiens
Source: DisGeNET, curated associations
Class: Disease or Syndrome

Associated genes (5):
- LMNA (lamin A/C): score 0.80; CTD, GENOMICS_ENGLAND, ORPHANET, UNIPROT; 10 papers
- SYNE1 (spectrin repeat containing nuclear envelope protein 1): score 0.52; CTD, ORPHANET; 0 papers
- SYNE2 (spectrin repeat containing nuclear envelope protein 2): score 0.50; CTD, ORPHANET; 0 papers
- TMEM43 (transmembrane protein 43): score 0.50; CTD, ORPHANET; 1 papers
- EMD (emerin): score 0.31; CTD; 0 papers

Disease: Autosomal Dominant Emery-Dreifuss Muscular Dystrophy (disorder)
UMLS: C0410190
